Organism: Mus musculus
Source: Alliance of Genome Resources curated wild-type expression
Aspect: anatomical structure

Genes expressed here (155):
- P3h1: (TS17, RNA in situ) PMID:18798549
- Irx1: (TS19, RNA in situ) PMID:11520674
- Dst: (TS15, RNA in situ) PMID:9242412; (TS17, RNA in situ) PMID:9242412
- Nkx2-2: (TS17, immunohistochemistry) PMID:10725236; (TS17, immunohistochemistry) PMID:12361967; 1 more
- Notch2: (TS15, knock-in reporter) PMID:10393120; (TS17, RNA in situ) PMID:12242712
- Rfx2: (TS15, knock-in reporter) PMID:26248850; (TS17, knock-in reporter) PMID:26248850
- Nrp2 (neuropilin 2): (TS19, RNA in situ) PMID:9331348; (TS15, RNA in situ) PMID:9331348; 1 more
- Lefty2: (TS13, RNA in situ) PMID:15750185; (TS12, RNA in situ) PMID:9671576; 5 more
- Alcam: (TS19, RNA in situ) PMID:10906467; (TS19, immunohistochemistry) PMID:36395107; 4 more
- Tctn1 (tectonic family member 1): (TS15, knock-in reporter) PMID:16357211
- Wnt4: (TS17, RNA in situ) PMID:9858722; (TS15, RNA in situ) PMID:8275860; 1 more
- Enpp2: (TS17, RNA in situ) PMID:10473125; (TS17, RNA in situ) PMID:17366625; 3 more
- Eya1: (TS19, RNA in situ) PMID:9006082
- Ferd3l: (TS19, RNA in situ) PMID:20849957; (TS19, knock-in reporter) PMID:24401371
- Dab2: (TS17, immunohistochemistry) PMID:18680569; (TS15, immunohistochemistry) PMID:18680569; 2 more
- Plagl1: (TS17, RNA in situ) PMID:16193498
- Shh: (TS13, immunohistochemistry) PMID:23872235; (TS14, immunohistochemistry) PMID:28263766; 101 more
- Cimap3: (TS17, immunohistochemistry) PMID:20643351
- Zfp704: (TS19, knock-in reporter) PMID:17693064
- Isl1: (TS17, immunohistochemistry) PMID:10725236
- Vangl1: (TS13, immunohistochemistry) PMID:18296642
- Ndfip1: (TS19, immunohistochemistry) PMID:30893602; (TS17, immunohistochemistry) PMID:30893602
- Lpar1 (lysophosphatidic acid receptor 1): (TS17, RNA in situ) PMID:18924241
- Hes1: (TS15, immunohistochemistry) PMID:31634536; (TS17, immunohistochemistry) PMID:33575260; 1 more
- Nr4a3: (TS19, RNA in situ) PMID:8961274
- Fgl2: (TS17, RNA in situ) PMID:18798549
- Mtss2: (TS16, RNA in situ) PMID:18413296
- Ptch2: (TS19, RNA in situ) PMID:9858693
- App (amyloid beta precursor protein): (TS17, immunohistochemistry) PMID:8207383; (TS15, immunohistochemistry) PMID:8207383
- Nr2f2 (nuclear receptor subfamily 2, group F, member 2): (TS18, RNA in situ) PMID:8804707
- Ncam1: (TS17, immunohistochemistry) PMID:1769342
- Pgrmc1: (TS18, RNA in situ) PMID:12210140
- L1cam: (TS19, immunohistochemistry) PMID:30893602; (TS18, immunohistochemistry) PMID:10409510
- Pdgfa: (TS19, RNA in situ) PMID:1451656; (TS17, RNA in situ) PMID:1451656
- Ptch1: (TS17, knock-in reporter) PMID:29487109; (TS12, RNA in situ) PMID:8595881; 7 more
- Tgfbr2: (TS17, RNA in situ) PMID:8541216
- Shroom3: (TS17, knock-in reporter) PMID:10589677
- Hspg2: (TS16, immunohistochemistry) PMID:8951060; (TS14, immunohistochemistry) PMID:8951060
- Sox1: (TS14, immunohistochemistry) PMID:9550729
- Etv5: (TS17, RNA in situ) PMID:9285689
- Lmcd1: (TS17, RNA in situ) PMID:14516664
- Pcp4: (TS17, RNA in situ) PMID:12609609
- Gli1: (TS15, RNA in situ) PMID:20516201; (TS17, RNA in situ) PMID:20516201
- Ptprn2: (TS17, RNA in situ) PMID:8681804
- Spon1: (TS17, RNA in situ) PMID:10409509; (TS17, RNA in situ) PMID:8812055
- Lhx3: (TS19, immunohistochemistry) PMID:10677261
- Sema3e: (TS18, RNA in situ) PMID:10401979
- Elof1: (TS13, knock-in reporter) PMID:31276560
- Robo3: (TS19, immunohistochemistry) PMID:28780049; (TS19, immunohistochemistry) PMID:30697732; 2 more
- Sulf2: (TS19, knock-in reporter) PMID:17593974; (TS17, RNA in situ) PMID:19258013; 4 more
- Mmp17: (TS13, knock-in reporter) PMID:28926609
- Vtn: (TS17, RNA in situ) PMID:7544171
- Vasn (vasorin): (TS15, knock-in reporter) PMID:22426063; (TS15, RNA in situ) PMID:22426063
- Smo: (TS17, immunohistochemistry) PMID:32129762
- Bmp1: (TS15, RNA in situ) PMID:7798260; (TS15, RNA in situ) PMID:8174772; 1 more
- Ntn4: (TS19, RNA in situ) PMID:10940631
- Ate1: (TS15, knock-in reporter) PMID:12098698; (TS17, knock-in reporter) PMID:12098698
- Foxa1: (TS15, RNA in situ) PMID:8306889; (TS14, RNA in situ) PMID:8375339
- Cdh6 (cadherin 6): (TS19, RNA in situ) PMID:9675053
- Hoxc8: (TS17, immunohistochemistry) PMID:9723177
- Gli2: (TS13, RNA in situ) PMID:9118802; (TS12, RNA in situ) PMID:9636069
- Irx2: (TS19, RNA in situ) PMID:11520674
- Crim1: (TS17, RNA in situ) PMID:10642437; (TS19, RNA in situ) PMID:10642437
- Cxcr2: (TS19, immunohistochemistry) PMID:11444905
- Sema5a: (TS19, RNA in situ) PMID:8812066
- Vip: (TS14, immunohistochemistry) PMID:9927324; (TS18, immunohistochemistry) PMID:9927324; 1 more
- Foxh1: (TS12, RNA in situ) PMID:10678167
- Gask1b: (TS17, RNA in situ) PMID:18956345
- Sorcs2 (sortilin-related VPS10 domain containing receptor 2): (TS19, RNA in situ) PMID:11165493; (TS17, RNA in situ) PMID:11165493
- Srgap3: (TS19, RNA in situ) PMID:19137586
- Plxdc2: (TS19, knock-in reporter) PMID:17280871
- Stra6: (TS13, RNA in situ) PMID:9203140
- Adcyap1r1: (TS17, RNA in situ) PMID:9729410; (TS17, RNA in situ) PMID:9689127; 1 more
- Hnf1b: (TS16, knock-in reporter) PMID:10518495
- Rhob: (TS17, RNA in situ) PMID:10906464; (TS15, RNA in situ) PMID:10906464
- Nfia: (TS19, RNA in situ) PMID:17530927
- Nkx2-9: (TS12, RNA in situ) PMID:9545546; (TS13, RNA in situ) PMID:9545546
- Notch3: (TS17, RNA in situ) PMID:12242712
- Gtf2ird1: (TS15, immunohistochemistry) PMID:12971990; (TS13, immunohistochemistry) PMID:12971990
- Pkd1: (TS19, knock-in reporter) PMID:11593033
- Foxb1: (TS17, RNA in situ) PMID:9878737
- Casz1: (TS14, RNA in situ) PMID:12351199
- Ntn1: (TS19, RNA in situ) PMID:10366627; (TS19, RNA in situ) PMID:16510500; 14 more
- Wnt5b: (TS19, RNA in situ) PMID:18364260
- Ccn2: (TS13, RNA in situ) PMID:15376321
- Notch1 (notch 1): (TS17, RNA in situ) PMID:12242712
- Casp3: (TS17, immunohistochemistry) PMID:31634536
- Prickle1: (TS12, immunohistochemistry) PMID:19379695
- Anxa4: (TS15, immunohistochemistry) PMID:8744441; (TS17, immunohistochemistry) PMID:8744441
- Etv1: (TS17, RNA in situ) PMID:9285689
- Peg3: (TS18, immunohistochemistry) PMID:21709251
- P3h3: (TS19, RNA in situ) PMID:18798549
- Pax6: (TS15, immunohistochemistry) PMID:25446516
- Slit2 (slit guidance ligand 2): (TS18, RNA in situ) PMID:10433822; (TS19, RNA in situ) PMID:10433822; 5 more
- Sulf1: (TS15, RNA in situ) PMID:17593974; (TS15, RNA in situ) PMID:17116694; 4 more
- Nrcam: (TS19, immunohistochemistry) PMID:11329126; (TS18, immunohistochemistry) PMID:10409510
- Pitx2: (TS12, RNA in situ) PMID:31887266
- Sall1: (TS17, RNA in situ) PMID:11231076
- Efnb3: (TS16, RNA in situ) PMID:8808709
- Rbfox1: (TS19, RNA in situ) PMID:21346316
- Foxj1: (TS18, RNA in situ) PMID:9096351
- Msx1: (TS17, immunohistochemistry) PMID:21945076
- Ric8b: (TS15, knock-in reporter) PMID:32392211; (TS17, knock-in reporter) PMID:32392211; 1 more
- Slit3: (TS15, RNA in situ) PMID:10349621; (TS17, RNA in situ) PMID:10433822; 4 more
- Nog: (TS13, RNA in situ) PMID:15196959; (TS16, knock-in reporter) PMID:9585504
- Tle3: (TS14, immunohistochemistry) PMID:20108349
- Bmp6: (TS19, RNA in situ) PMID:15789444
- Kitl: (TS19, immunohistochemistry) PMID:10364428; (TS15, RNA in situ) PMID:1714375; 3 more
- Sox14: (TS19, RNA in situ) PMID:10677261
- Fgf12: (TS17, RNA in situ) PMID:9232594
- Etv4: (TS17, RNA in situ) PMID:9285689
- Rarb: (TS17, immunohistochemistry) PMID:8174226
- Cobl: (TS15, knock-in reporter) PMID:14512015; (TS15, knock-in reporter) PMID:7586755; 8 more
- Hey1: (TS17, RNA in situ) PMID:10588864
- Arx: (TS15, immunohistochemistry) PMID:20516201; (TS16, RNA in situ) PMID:9256348; 3 more
- Cdon (cell adhesion associated, oncogene regulated): (TS17, immunohistochemistry) PMID:21664576
- Nr2f1: (TS18, RNA in situ) PMID:8804707
- Lefty1: (TS12, RNA in situ) PMID:9466889; (TS12, RNA in situ) PMID:17075880; 16 more
- Robo1: (TS18, immunohistochemistry) PMID:15768400
- Pomt1: (TS14, RNA in situ) PMID:15383666
- Pdgfc: (TS19, immunohistochemistry) PMID:11744381
- Mycn: (TS13, RNA in situ) PMID:9519870
- Nkx6-1: (TS17, immunohistochemistry) PMID:21761479
- Cacna1h: (TS17, RNA in situ) PMID:19026994
- Sel1l: (TS19, RNA in situ) PMID:9858735; (TS17, RNA in situ) PMID:9858735
- Srgap2: (TS19, RNA in situ) PMID:19137586
- Ctnnb1: (TS12, immunohistochemistry) PMID:19379695
- Dag1 (dystroglycan 1): (TS17, immunohistochemistry) PMID:17676646; (TS19, immunohistochemistry) PMID:17676646; 1 more
- Fstl5: (TS17, RNA in situ) PMID:19026994
- Slit1: (TS19, RNA in situ) PMID:10433822; (TS17, RNA in situ) PMID:10433822; 5 more
- Pcsk6: (TS19, RNA in situ) PMID:8698813
- Nefl: (TS18, immunohistochemistry) PMID:1457381
- Rdh10: (TS13, RNA in situ) PMID:17849458; (TS12, RNA in situ) PMID:17849458; 1 more
- Isl2: (TS17, immunohistochemistry) PMID:10725236
- Ift38: (TS17, knock-in reporter) PMID:23742838
- Tead1 (TEA domain family member 1): (TS17, immunohistochemistry) PMID:19004856
- Cbln1: (TS19, RNA in situ) PMID:36395107; (TS17, RNA in situ) PMID:36395107; 2 more
- Btg2 (BTG anti-proliferation factor 2): (TS16, immunohistochemistry) PMID:10200315
- Id3: (TS13, RNA in situ) PMID:8989524; (TS19, RNA in situ) PMID:8989524
- Fstl1: (TS15, RNA in situ) PMID:17129766
- Foxa2: (TS12, knock-in reporter) PMID:8069910; (TS12, knock-in reporter) PMID:23359409; 80 more
- Fgfr3 (fibroblast growth factor receptor 3): (TS15, RNA in situ) PMID:8432397
- Ctnna2: (TS16, immunohistochemistry) PMID:8174789
- Mxd4: (TS19, RNA in situ) PMID:9519870
- Vangl2: (TS15, RNA in situ) PMID:11709546; (TS17, immunohistochemistry) PMID:16962386; 1 more
- Pald1: (TS17, knock-in reporter) PMID:22354871
- Celsr1: (TS16, RNA in situ) PMID:9858697
- Stam2: (TS19, knock-in reporter) PMID:22143071
- Cntn2: (TS19, immunohistochemistry) PMID:28780049; (TS19, immunohistochemistry) PMID:8978605
- Igf2bp2: (TS19, immunohistochemistry) PMID:27385015
- Lmx1b: (TS19, knock-in reporter) PMID:15562281; (TS19, RNA in situ) PMID:15789444; 1 more
- Crabp2: (TS17, immunohistochemistry) PMID:7720575
- Rgma: (TS17, RNA in situ) PMID:14678836
- Vsx2: (TS19, RNA in situ) PMID:10677261
- Cd9: (TS18, immunohistochemistry) PMID:8838570

Further genes annotated to more specific terms (1):
Itga6

Structure: neural tube floor plate
Identifier: EMAPA:16165
Parent terms: is a floor plate; part of neural tube
Child terms with annotated genes: tail neural tube floor plate (4)
